fructose metabolic process
Xenopus tropicalis, Gene Ontology annotations

The chemical reactions and pathways involving fructose, the ketohexose arabino-2-hexulose. Fructose exists in a open chain form or as a ring compound. D-fructose is the sweetest of the sugars and is found free in a large number of fruits and honey.

Identifier: GO:0006000
Synonyms: fructose metabolism
Parent terms: is a hexose metabolic process
Child terms with annotated genes: fructose biosynthetic process (1)
Aspect: biological process
Evidence codes: IEA electronic annotation

Genes annotated directly: acts upstream of or within, IEA (5):
pfkfb4, pfkfb3, pfkfb2, khk, pfkfb1

Further genes annotated to more specific terms (1):
sord
